Organism: Rattus norvegicus
Source: Rat Genome Database disease ontology annotations
Evidence codes: ISO sequence orthology

Genes annotated directly (1):
- Smg8 (SMG8 nonsense mediated mRNA decay factor): ISO from OMIM; ISO from ClinVar PMID:25741868

Disease: ALZAHRANI-KUWAHARA SYNDROME
This disease is an autosomal recessive, neurodevelopmental syndrome characterized by global developmental delay with severely impaired intellectual function and poor or absent speech. Patients have poor overall growth and dysmorphic facial features.
Identifier: DOID:9005217
Synonyms: ALKUS; NEURODEVELOPMENTAL DISORDER WITH DYSMORPHIC FACIES AND CATARACTS; SMG8-RELATED DISORDER
Parent terms: is a Neurodevelopmental Disorders
